Cell type: Effector T(Teff) cell, Liver
Species: Homo sapiens
Database: CellMarker 2.0
Cell Ontology: CL:0000911
Papers: Prognostic implications of adaptive immune features in MMR-proficient colorectal liver metastases classified by histopathological growth patterns. British journal of cancer 2022 (PMID 34980880)
Tissue: Liver
Condition: normal

Marker genes (1):
- CD3: experiment (PMID 34980880)
